Organism: Homo sapiens
Source: Enrichr library GlyGen Glycosylated Proteins 2022
Set type: proteins carrying a glycan
Resource: https://www.glygen.org/

Genes (169):
ACE2, ADAMDEC1, ADAMTSL4, AFM, AFP, AGT, AHSG, ALCAM, ALPI, ANGPTL2, ANGPTL4, APMAP, APOD, APOH, ASPN, ATRN, AZGP1, BACE1, BGN, BTN1A1, C1QA, CA6, CALU, CD14, CD2,
CD34, CD36, CD4, CD40LG, CD5, CD59, CD68, CDH5, CEL, CELA3B, CFH, CFHR1, CFI, CGA, CGB3, CHRDL2, CILP, CLU, COL12A1, COL14A1, COL16A1, COL6A1, COL6A2, COL6A3, COMP,
CP, CRAT, CSN1S1, CTSC, CTSD, DCN, DSC2, DSG2, ECM2, EFEMP2, EGFR, EMILIN1, EPO, F10, F11, F8, FBLN1, FBLN2, FBLN5, FBN1, FCGBP, FGB, FGL2, FMOD, FN1,
GNPTG, GNS, HMCN1, HP, HPX, HSPG2, HYOU1, IFNG, IGSF8, IL18BP, IL2, ITGA5, ITGA6, ITGAV, ITGB1, ITIH4, JCHAIN, KLK3, KNG1, LAMA4, LAMB1, LAMB2, LAMC1, LAMP1, LAMP2,
LCAT, LGALS3BP, LOX, LPL, LRG1, LRP1, LTA, LTBP1, LTBP2, LTF, LUM, MFAP4, MFAP5, MFGE8, MMP1, MRC1, MRC2, MXRA5, NAGA, NID2, OGN, OLFML1, OLFML3, ORM2, PIGR,
PIK3IP1, PIP, PKN1, PLAT, PLG, PLXNB2, PODN, PODXL, POSTN, PROM1, PSAP, PTGDS, PTPRC, QSOX1, REN, SELL, SERPINA1, SERPINA3, SERPINA6, SERPINF1, SIGLEC5, SIGLEC7, SIGLEC8, SOSTDC1, SPARC,
SPP1, SSR1, STPG2, TF, TFPI, TFRC, THBS1, THBS2, THSD4, THY1, TIMP1, TNC, TNFRSF11B, TNFSF13, TNN, UMOD, VCAN, VTN, VWF

Gene set: G23863VK
